Disease: hereditary sensory neuropathy type 2C
Species: Rattus norvegicus
Database: Rat Genome Database disease ontology annotations
Description: A hereditary sensory and autonomic neuropathy type 2 characterized by peripheral nerve degeneration and progressive distal sensory loss that has material basis in homozygous or compound heterozygous mutation in the KIF1A gene on chromosome 2q37.
Identifier: DOID:0070147
Synonyms: hereditary sensory and autonomic neuropathy type 2C; hereditary sensory and autonomic neuropathy type IIC; hereditary sensory neuropathy, type IIC; HSAN2C; HSN2C
Parent terms: is a hereditary sensory and autonomic neuropathy type 2
Evidence codes: ISO sequence orthology

Genes annotated directly (1):
- Kif1a (kinesin family member 1A): ISO from OMIM; ISO from ClinVar PMID:16199547
